labellar taste peg mechanosensory neuron
Drosophila melanogaster, FlyBase phenotype annotations (phenotypic class, or the anatomical structure affected)

Mechanosensory neuron that innervates a labial taste peg. There is one of these per taste peg, paired with one chemosensory neuron (Shanbhag et al., 2001).

Identifier: FBbt:00048027
Synonyms: labellar pMSN
Parent terms: is a mechanosensory eo neuron; is a mechanosensory neuron of labellum

Genes whose perturbation gives this phenotype (1):
- nompC (no mechanoreceptor potential C): nompC<3> (conditional) PMID:31131327
